Organism: Xenopus tropicalis
Source: Alliance of Genome Resources disease annotations
Evidence codes: IEA electronic annotation

Associated genes (2):
- LOC100485927 (toll-like receptor 2 type-2): marker via orthology, IEA based on Tlr2 (Rno)
- tlr2 (toll like receptor 2): marker via orthology, IEA based on Tlr2 (Rno)

Disease: hymenolepiasis
A parasitic helminthiasis infectious disease that involves infection of the bowel by Hymenolepis nana or Hymenolepis diminuta. The symptoms include diarrhea, gastrointestinal discomfort, itchy anus, poor appetite and weakness.
Identifier: DOID:10074
Synonyms: dwarf tapeworm infection; Hymenolepiases; Hymenolepis Infection; Hymenolepis Infections; hymenolepis infectious disease
Parent terms: is a parasitic helminthiasis infectious disease; is a Cestode Infections
